positive regulation of mitochondrial electron transport, NADH to ubiquinone
Canis lupus familiaris, Gene Ontology annotations

Any process that activates or increases the frequency, rate or extent of mitochondrial electron transport, NADH to ubiquinone.

Identifier: GO:1902958
Synonyms: positive regulation of oxidative phosphorylation, NADH to ubiquinone; up regulation of mitochondrial electron transport, NADH to ubiquinone; up regulation of oxidative phosphorylation, NADH to ubiquinone; up-regulation of mitochondrial electron transport, NADH to ubiquinone; up-regulation of oxidative phosphorylation, NADH to ubiquinone; upregulation of mitochondrial electron transport, NADH to ubiquinone
Parent terms: is a positive regulation of cellular respiration; is a regulation of mitochondrial electron transport, NADH to ubiquinone
Regulates: positively regulates mitochondrial electron transport, NADH to ubiquinone
Aspect: biological process
Evidence codes: IEA electronic annotation

Genes annotated directly (1):
- ISCU (iron-sulfur cluster assembly enzyme): involved in, IEA
